GO term: phosphoglucomutase activity
Species: Homo sapiens
Database: Gene Ontology annotations
Description: Catalysis of the reaction: alpha-D-glucose 1-phosphate = alpha-D-glucose 6-phosphate.
Identifier: GO:0004614
Parent terms: is a intramolecular phosphotransferase activity
Aspect: molecular function
Evidence codes: EXP inferred from experiment; IBA biological aspect of ancestor; IDA direct assay; IEA electronic annotation; TAS traceable author statement

Genes annotated directly (3):
- PGM1 (phosphoglucomutase 1): enables, IDA PMID:1530890; EXP PMID:15378030; IDA PMID:25288802; IDA PMID:30982613; 3 more
- PGM2 (phosphoglucomutase 2): enables, IDA PMID:17804405; IEA
- PGM2L1 (phosphoglucomutase 2 like 1): enables, IDA PMID:17804405; IEA

Shown not to apply (1):
- PGM5 (phosphoglucomutase 5): enables, IDA PMID:8175905; IBA
